Relations of Homo sapiens CPLANE1 in MSigDB transcription factor motif sets, through Pathway Commons

CPLANE1 has its expression controlled by GATA4; HAND1.